# albumen gland

Organism: Homo sapiens
Source: Harmonizome dataset TISSUES Text-mining Tissue Protein Expression Evidence Scores
Set type: tissue
Association: protein-tissue associations from automated text-mining of biomedical literature
Measurement: association by text-mining

The posterior oviduct opens into the large white albumen gland which adds a layer of albumen to the zygote before it reaches the egg capsule gland. (BRENDA Tissue and Enzyme Source Ontology, BTO_0000054)

Genes (28):
ATRN, GABARAP, NALCN, CSGALNACT1, RAB18, CHPF, CDK20, RAB2A, TCF21, PRDX4, CD59, KMT2A, BMX, KEL, LMAN1, STAB2, CST4, TXN, LBP, TYR, LALBA, MAG, LGALS7, SDF4, TPO,
FTL, FTH1, HSP90AA1
